Organism: Homo sapiens
Source: Harmonizome dataset Pathway Commons Protein-Protein Interactions
Set type: interacting protein
Association: protein-protein associations from low-throughput or high-throughput protein-protein interaction data
Measurement: association by data aggregation

Genes (15):
- SLC3A2 (solute carrier family 3 member 2)
- CAMK2A (calcium/calmodulin dependent protein kinase II alpha)
- CAMK2D (calcium/calmodulin dependent protein kinase II delta)
- GRIN2A (glutamate ionotropic receptor NMDA type subunit 2A)
- GRIN2D (glutamate ionotropic receptor NMDA type subunit 2D)
- DLG4 (discs large MAGUK scaffold protein 4)
- AKAP9 (A-kinase anchoring protein 9)
- NEDD4L (NEDD4 like E3 ubiquitin protein ligase)
- ACTN2 (actinin alpha 2)
- GRIN2C (glutamate ionotropic receptor NMDA type subunit 2C)
- GRIN2B (glutamate ionotropic receptor NMDA type subunit 2B)
- NEFL (neurofilament light chain)
- CAMK2B (calcium/calmodulin dependent protein kinase II beta)
- CAMK2G (calcium/calmodulin dependent protein kinase II gamma)
- GRIN1 (glutamate ionotropic receptor NMDA type subunit 1)

Set: SLC7A7
solute carrier family 7 (amino acid transporter light chain, y+L system), member 7. The protein encoded by this gene is the light subunit of a cationic amino acid transporter. This sodium-independent transporter is formed when the light subunit encoded by this gene dimerizes with the heavy subunit transporter protein SLC3A2. This transporter is found in epithelial cell membranes where it transfers cationic and large neutral amino acids from the cell to the extracellular space. Defects in this gene are a cause of lysinuric protein intolerance (LPI). Alternative splicing results in multiple transcript variants. [provided by RefSeq, Jul 2011] (NCBI Entrez Gene Database, 9056)
Link: http://www.ncbi.nlm.nih.gov/gene/9056
